Organism: Homo sapiens
Source: Gene Ontology annotations
Aspect: molecular function
Evidence codes: IBA biological aspect of ancestor; IDA direct assay; IEA electronic annotation; IMP mutant phenotype; ISS sequence or structural similarity; NAS non-traceable author statement; TAS traceable author statement

Genes annotated directly (13):
- ANKRD42 (ankyrin repeat domain 42): enables, IBA
- CASP3 (caspase 3): enables, IEA
- CDKN1A (cyclin dependent kinase inhibitor 1A): enables, TAS PMID:10208428; IDA (has input CDK2) PMID:11463845; IDA PMID:19170105; TAS PMID:7958916; 4 more
- CDKN1B (cyclin dependent kinase inhibitor 1B): enables, TAS PMID:10208428; IDA PMID:10918569; IDA PMID:19170105; IDA PMID:28666995; 4 more
- CDKN1C (cyclin dependent kinase inhibitor 1C): enables, IMP (has input CDK2) PMID:11746698; IDA PMID:19170105; IEA; IBA
- CDKN2A (cyclin dependent kinase inhibitor 2A): enables, TAS PMID:10208428; IDA PMID:7739547; IDA PMID:8259215; IBA; 1 more
- CDKN2B (cyclin dependent kinase inhibitor 2B): enables, IDA (part of negative regulation of G1/S transition of mitotic cell cycle; part of transforming growth factor beta receptor signaling pathway) PMID:8078588; NAS PMID:9230210; IBA; IEA
- CDKN2C (cyclin dependent kinase inhibitor 2C): enables, TAS PMID:10208428; IDA PMID:8001816; IBA; IEA
- CDKN2D (cyclin dependent kinase inhibitor 2D): enables, TAS PMID:10208428; IDA PMID:8741839; IBA
- HEXIM1 (HEXIM P-TEFb complex subunit 1): enables, IDA (part of negative regulation of transcription elongation by RNA polymerase II) PMID:14580347; IEA; IBA
- HEXIM2 (HEXIM P-TEFb complex subunit 2): enables, IDA PMID:15713662; IEA; IBA
- INCA1 (inhibitor of CDK, cyclin A1 interacting protein 1): enables, IDA PMID:21540187; IBA
- KAT2B (lysine acetyltransferase 2B): enables, ISS; IEA

GO term: cyclin-dependent protein serine/threonine kinase inhibitor activity
Binds to and stops, prevents or reduces the activity of a cyclin-dependent protein serine/threonine kinase.
Identifier: GO:0004861
Synonyms: cyclin dependent protein kinase inhibitor activity
Parent terms: is a cyclin-dependent protein serine/threonine kinase regulator activity; is a protein serine/threonine kinase inhibitor activity
